electron transport chain pathway
Mus musculus, Rat Genome Database Pathway Ontology annotations

Those metabolic reactions whereby the electrons, derived from the oxidation of glucose and lipids or the degradation of amino acids, are passed to oxygen via a series of series of spatially separated complexes. The energy derived generates an electrochemical gradient that drives the synthesis of ATP. The coupling between the electron transport chain, also known as the respiratory chain, and the ATP biosynthetic pathway is known as oxidative phosphorylation. Under certain circumstances the two may be uncoupled.

Identifier: PW:0000034
Parent terms: part of oxidative phosphorylation pathway
Evidence codes: IMP mutant phenotype; ISO sequence orthology

Genes annotated directly (5):
- Sdha (succinate dehydrogenase complex, subunit A, flavoprotein (Fp)): ISO from SMPDB; ISO PMID:16143825
- Uqcrh (ubiquinol-cytochrome c reductase hinge protein): ISO PMID:3036796
- Sdhc (succinate dehydrogenase complex, subunit C, integral membrane protein): ISO from SMPDB; ISO PMID:16143825
- Sdhd (succinate dehydrogenase complex, subunit D, integral membrane protein): IMP PMID:15572694; ISO from SMPDB; ISO PMID:16143825
- Sdhb (succinate dehydrogenase complex, subunit B, iron sulfur (Ip)): ISO from SMPDB; ISO PMID:16143825

Genes annotated directly: ISO from SMPDB (17):
Atp5f1a, Atp5f1b, Atp5f1c, Atp5f1d, Atp5f1e, Atp5mc2, Atp5pb, Cycs, Gapdh, Gpd1, Gpd2, mt-Atp6, mt-Co1, Ndufa1, Slc25a4, Slc37a4, Uqcrc1
